Organism: Homo sapiens
Source: Harmonizome dataset Rummagene Transcription Factor Associations 2026
Set type: transcription factor
Association: gene-transcription factor associations from automated text-mining of biomedical literature
Measurement: association by text-mining

Genes (11):
AKT1 CASP3 CAV1 JUN MMP1 MMP10 MMP2 MYC PTEN PTGS2 TGFB1

Gene list: PMC11868730-Supplementary_Data2.pdf-982-JUN_JUN
Study: PMC11868730
